Organism: Homo sapiens
Source: Harmonizome dataset DisGeNET Gene-Disease Associations
Set type: disease
Association: gene-disease associations curated from genetic association studies
Measurement: genetic association by data aggregation from genome-wide association and other genetic association studies

Genes (323):
ACTL6B TRAPPC12 NECAP1 BMPR1A ADPRS TBCE SDHA COG8 IRX5 ERCC3 GMPPA HCN1 RNASEH2C NUP62 ERLIN2 ADAR ERAP1 CTNNB1 SLC5A6 PHACTR1 ABCD1 MT-ND4 EIF2B5 NDUFS1 GFM2
GCDH BSCL2 SDHAF1 STX1B FAS PCYT2 YWHAG TRAPPC2L AGA LMBRD1 SLC13A5 COA8 GNPTAB NAXD PEX1 CNKSR2 PPP3CA BAZ1B NDUFS4 GFAP NDUFV2 NCAM1 NTRK2 HSD17B10 RHOBTB2
ST3GAL3 PHYH NDUFAF6 LIMK1 CLPB MRPS34 PIGY IL10 EIF2B1 NUP214 AUTS2 SLC9A6 ERCC4 FARS2 MT-ND2 ACOX1 GABBR2 ATP7A HNRNPH2 GLRX5 GABRB2 MTRFR CLN8 PMPCB SCN1A
SCN2A NAGA KCNT2 ERCC2 FAN1 GRIN2B EIF2B4 PDSS2 SEMA4A IBA57 MT-CO3 TBC1D24 CYFIP2 GALC MT-ND1 KCNB1 TANGO2 UBAC2 NARS2 XPA SLC29A3 AP3B2 GABRG2 SDHB PLA2G6
IL23R COQ2 NUS1 CCR5 ETHE1 TREX1 ELN MBTPS2 RNASEH2A AHCY CPLX1 ERCC5 MT-ND5 AARS1 DARS1 PCDH19 MLH3 KCTD7 ARX RPS20 XPC AFG2A MSH2 KCNC1 NDUFS2
DEAF1 ANKRD11 TBCD SCO2 GABRD PEX10 CAD CCR1 SLC30A9 AIFM1 SYNE1 CDKL5 PEX5 TMLHE CHD2 COQ8A POLG TYROBP SLC25A22 BOLA3 SCN8A EBF3 DNM1 SGSH SZT2
CACNA1B RNASEH2B SCN1B TUBB4A SLC1A2 SLC39A14 ADNP RFC2 NRXN1 ISCA1 CNPY3 PEX14 DNMT3A SLC25A42 GNAO1 GTF2I DNAJC19 NTNG1 ACER3 CACNA1A TBCK CLIP2 AAAS MECP2 TUFM
NDUFV1 NDP KRAS PEX19 RANBP2 CDKN2A GM2A LYST GABRB1 GLA KCNA1 SLC2A3 NMNAT1 ADGRV1 GNB1 IRF2BPL MT-ND3 HEXA SERAC1 NAXE CYP27A1 VAC14 TGFBR2 FA2H SCN9A
ARV1 MT-CO2 CLN5 FGF12 PEX11B PEX16 POLR3A COASY EP300 PLCB1 CX3CR1 PEX6 SIN3A UBTF EARS2 PIGP KCNT1 GUF1 TRAPPC11 HACE1 PEX2 ROGDI KCNA2 L2HGDH NEUROD2
VPS13A NGLY1 PTEN SAMHD1 SON STXBP1 EEF1A2 ST3GAL5 SPTAN1 DHDDS PEX13 MSH6 TBL2 HLA-B NDUFAF3 FRRS1L MT-ND6 TLR4 ECHS1 CASK NGF PIK3CA SLC12A5 CLTC SURF1
KLRC4 WFS1 PIGT PSAP LYRM7 COX4I1 EPRS1 BRAF AGTPBP1 EIF2B3 TRAK1 PNKP PARS2 SIK1 SUMF1 ASPA SLC6A1 PIGQ ATP6V1A TPP1 IFIH1 WWOX EPCAM NDUFS7 PMS2
ZBTB20 MEFV FOLR1 SGPL1 TRIM8 ARSA PEX7 TK2 CIC PEX26 GTF2IRD1 EIF2B2 IL12A IQSEC2 NOTCH3 NDUFB8 CDK13 C4A DDB2 SYNGAP1 TTPA GBA1 FOXG1 SDHD MLH1
MT-ATP6 CARS2 SYNJ1 GRIN2D PIGA ARHGEF9 NAA15 PMS1 CISD2 CLN6 STAT4 SCN3A MT-CO1 UBA5 FTL ADA2 NAGLU MRC1 HTT HIBCH PEX3 TREM2 PEX12

Gene set: Developmental Regression
Loss of developmental skills, as manifested by loss of developmental milestones. (Human Phenotype Ontology, HP_0002376)
Link: https://www.disgenet.org/browser/0/1/0/C1836830
